Organism: Rattus norvegicus
Source: Gene Ontology annotations
Aspect: biological process
Further genes annotated only to more specific terms: 664
Evidence codes: IDA direct assay; IEA electronic annotation; IEP expression pattern; IMP mutant phenotype; ISO sequence orthology; ISS sequence or structural similarity; NAS non-traceable author statement; TAS traceable author statement

Genes annotated directly (9):
- Cd53 (Cd53 molecule): involved in, NAS PMID:2017181
- Cd81 (Cd81 molecule): involved in, IEP PMID:8757260
- Dll1 (delta like canonical Notch ligand 1): involved in, ISS; ISO
- Gap43: involved in, IEA
- Ghrhr: involved in, TAS PMID:11735246; IEA
- Nell2 (neural EGFL like 2): involved in, IDA PMID:10548494
- Prkcb (protein kinase C, beta): involved in, IMP PMID:3345563
- Socs6 (suppressor of cytokine signaling 6): acts upstream of or within, ISO | involved in, IEA
- Tmprss11d (transmembrane serine protease 11D): involved in, IMP PMID:12851306

Genes annotated directly: acts upstream of or within, ISO (18):
Igfbp5, Opa3, Gpc3, Vps54, Igfbp4, Ccnb2, Selenop, Safb, Ptch1, Ihh, Bcl2l1, Bcl2, Phip, Hoxb13, Vegfa, Tle5, Tkt, Igfbp3

GO term: regulation of growth
Any process that modulates the frequency, rate or extent of the growth of all or part of an organism so that it occurs at its proper speed, either globally or in a specific part of the organism's development.
Identifier: GO:0040008
Parent terms: is a regulation of biological process
Regulates: regulates growth
Child terms with annotated genes: regulation of cell growth (443); cell competition in a multicellular organism (1); regulation of growth rate (8); negative regulation of growth (249); positive regulation of growth (330); regulation of developmental growth (420)
